Relations of Homo sapiens SUOX in curated interaction databases, through Pathway Commons

SUOX interacts with ACOT11 (IntAct/BioGRID) [PMID 32296183]; AIFM1 (BioGRID) [PMID 34079125]; ANGPTL2 (BioGRID) [PMID 33961781]; BAG4 (IntAct/BioGRID) [PMID 32296183]; C1D (IntAct/BioGRID) [PMID 32296183]; CAMK2A (IntAct/BioGRID) [PMID 32296183]; CCDC103 (IntAct/BioGRID) [PMID 32296183]; CDCA4 (IntAct/BioGRID) [PMID 32296183]; CEP76 (IntAct/BioGRID) [PMID 32296183]; CES3 (IntAct/BioGRID) [PMID 28514442, 33961781]; CHCHD4 (BioGRID) [PMID 33961781]; CHCHD5 (BioGRID) [PMID 33961781]; COA7 (IntAct/BioGRID) [PMID 32296183]; COPS8 (IntAct/BioGRID) [PMID 32296183]; COX10 (BioGRID) [PMID 33961781]; COX17 (BioGRID) [PMID 33961781]; COX6B1 (IntAct/BioGRID) [PMID 28514442]; CRX (IntAct/BioGRID) [PMID 32296183]; CTAG1A (IntAct/BioGRID) [PMID 32296183]; CTAG1B (IntAct/BioGRID) [PMID 32296183]; CUL4A (BioGRID) [PMID 32235678]; CYB5R2 (IntAct/BioGRID) [PMID 32296183]; DDIT4L (IntAct) [PMID 32296183]; DDX39A (BioGRID) [PMID 32393512]; DMAP1 (IntAct/BioGRID) [PMID 32296183].
SUOX interacts with DNAJC11 (IntAct/BioGRID) [PMID 28514442, 33961781]; DUSP21 (IntAct/BioGRID) [PMID 32296183]; EIF3F (IntAct/BioGRID) [PMID 32296183]; ERICH4 (IntAct/BioGRID) [PMID 32296183]; EYA2 (IntAct/BioGRID) [PMID 32296183]; FAM217B (IntAct/BioGRID) [PMID 32296183]; FANCG (IntAct) [PMID 32296183]; FHOD1 (IntAct/BioGRID) [PMID 28514442, 33961781]; FMNL2 (BioGRID) [PMID 32296183]; FMR1 (IntAct/BioGRID) [PMID 32296183]; FNDC3B (IntAct/BioGRID) [PMID 32296183]; GOLGA6L9 (IntAct/BioGRID) [PMID 32296183]; HADHB (BioGRID) [PMID 21988832]; HMG20A (IntAct/BioGRID) [PMID 32296183]; HNF4A (BIND) [PMID 14988562]; INCA1 (IntAct/BioGRID) [PMID 32296183]; ING5 (IntAct/BioGRID) [PMID 32296183]; ISCA2 (IntAct/BioGRID) [PMID 32296183]; ITGB3BP (IntAct/BioGRID) [PMID 32296183]; KIAA0753 (IntAct/BioGRID) [PMID 32296183]; KRT26 (IntAct/BioGRID) [PMID 32296183]; KRT27 (IntAct/BioGRID) [PMID 32296183]; KRT34 (IntAct/BioGRID) [PMID 32296183]; KRT40 (IntAct/BioGRID) [PMID 32296183]; LMO4 (IntAct/BioGRID) [PMID 32296183].
SUOX interacts with MAGEA11 (IntAct/BioGRID) [PMID 32296183]; MAGEB10 (IntAct/BioGRID) [PMID 32296183]; MBD3L1 (IntAct/BioGRID) [PMID 32296183]; MDFI (IntAct/BioGRID) [PMID 32296183]; MED28 (IntAct/BioGRID) [PMID 32296183]; MEIS3 (IntAct/BioGRID) [PMID 32296183]; MORN3 (IntAct/BioGRID) [PMID 32296183]; MYL7 (IntAct/BioGRID) [PMID 32296183]; MYO1B (IntAct/BioGRID) [PMID 32296183]; NUP62 (IntAct/BioGRID) [PMID 25910212, 32296183]; PEX19 (IntAct/BioGRID) [PMID 32296183]; PIH1D2 (IntAct/BioGRID) [PMID 32296183]; POMC (IntAct/BioGRID) [PMID 32296183]; PPIL4 (BioGRID) [PMID 33961781]; PRNP (IntAct/BioGRID) [PMID 29791485]; PRRX1 (IntAct/BioGRID) [PMID 32296183]; PTTG2 (IntAct/BioGRID) [PMID 32296183]; RCN1 (IntAct) [PMID 32296183]; REL (IntAct/BioGRID) [PMID 32296183]; RELA (BioGRID) [PMID 32296183]; RHOH (IntAct/BioGRID) [PMID 32296183]; RIMOC1 (IntAct/BioGRID) [PMID 32296183]; RINT1 (IntAct/BioGRID) [PMID 32296183]; RPLP1 (IntAct/BioGRID) [PMID 32296183]; RSKR (IntAct/BioGRID) [PMID 32296183].
SUOX interacts with RUSC1 (IntAct/BioGRID) [PMID 32296183]; SERTAD3 (IntAct/BioGRID) [PMID 32296183]; SGTA (IntAct/BioGRID) [PMID 32296183]; SH3BP5L (IntAct/BioGRID) [PMID 32296183]; SNF8 (IntAct/BioGRID) [PMID 32296183]; SOHLH1 (IntAct/BioGRID) [PMID 32296183]; SPANXN3 (IntAct/BioGRID) [PMID 26186194, 28514442, 33961781]; SPC24 (IntAct/BioGRID) [PMID 32296183]; STAT5B (IntAct/BioGRID) [PMID 32296183]; STH (IntAct/BioGRID) [PMID 32296183]; STN1 (IntAct) [PMID 32296183]; SYNGAP1 (IntAct/BioGRID) [PMID 32296183]; TEX12 (IntAct/BioGRID) [PMID 32296183]; TIMM10 (BioGRID) [PMID 33961781]; TRIB3 (IntAct/BioGRID) [PMID 32296183]; TRIM74 (IntAct) [PMID 32296183]; TROAP (IntAct/BioGRID) [PMID 28514442, 33961781]; TSC1 (IntAct/BioGRID) [PMID 32296183]; UBQLN2 (IntAct/BioGRID) [PMID 32296183]; UBR2 (IntAct/BioGRID) [PMID 32296183]; VBP1 (IntAct/BioGRID) [PMID 32296183]; VPS28 (IntAct/BioGRID) [PMID 32296183]; ZFP90 (IntAct) [PMID 32296183]; ZMAT4 (BioGRID) [PMID 33961781]; ZNF143 (IntAct/BioGRID) [PMID 32296183].
SUOX interacts with ZNF576 (IntAct/BioGRID) [PMID 21988832]; ZNF710 (IntAct) [PMID 32296183]; ZXDC (IntAct/BioGRID) [PMID 32296183].